# regulation of cytokine secretion

Organism: Homo sapiens
Source: miEAA, miRPathDB GO Biological process mature

microRNAs (4):
- hsa-miR-146a-5p
- hsa-miR-205-5p
- hsa-miR-34a-5p
- hsa-miR-9-5p
